Organism: Mus musculus
Source: miEAA, miRWalk GO mature

microRNAs (6):
mmu-miR-541-5p mmu-miR-20a-5p mmu-miR-9-5p mmu-miR-17-5p mmu-miR-758-3p mmu-miR-106b-5p

microRNA set: GO0070700 bmp receptor binding
